Gene set: nasp
Organism: Homo sapiens
Source: Harmonizome dataset GeneRIF Biological Term Annotations
Set type: biological term
Association: gene-biological term associations from literature-supported statements describing functions of genes
Measurement: association by literature curation
nuclear autoantigenic sperm protein (histone-binding). This gene encodes a H1 histone binding protein that is involved in transporting histones into the nucleus of dividing cells. Multiple isoforms are encoded by transcript variants of this gene. The somatic form is expressed in all mitotic cells, is localized to the nucleus, and is coupled to the cell cycle. The testicular form is expressed in embryonic tissues, tumor cells, and the testis. In male germ cells, this protein is localized to the cytoplasm of primary spermatocytes, the nucleus of spermatids, and the periacrosomal region of mature spermatozoa. [provided by RefSeq, Jul 2008] (NCBI Entrez Gene Database, 4678)

Genes (8):
NPM3 H4C14 NASP MRE11 EBAG9 MIR29A H3C14 NPM2
